Gene set: Insulin signaling
Species: Homo sapiens
Database: Harmonizome dataset WikiPathways Pathways 2024
Link: https://www.wikipathways.org/pathways/WP481.html
Set type: pathway
Association: protein-pathway associations from curated pathways
Measurement: association by literature curation

Genes (160):
HRAS, PIK3C2A, RPS6KB1, RRAD, GSK3A, PRKCI, RHOJ, PTPRF, KIF3A, MAP2K3, PTEN, EIF4EBP1, PPP1R3A, RHOQ, REG1A, MAP3K4, GAB1, MAPK14, RAB4A, LIPE, CRK, IGF1R, MAP2K4, PRKCD, SH2B2,
MINK1, MAP2K1, CBLC, KIF5B, INSR, RPS6KA2, SRF, MAP3K8, MAP3K10, INPP4A, MAP2K5, PIK3R3, MAP3K9, MAP4K2, CBL, EHD1, PTPN1, MAPK11, PIK3R4, GRB10, MAP3K6, RPS6KA6, ARF1, SHC3, PRKCQ,
MAP4K3, SGK1, TBC1D4, GYS2, SHC2, STXBP2, MAP2K2, EIF4E, RPS6KB2, SORBS1, SOS1, ARF6, PDPK1, FOXO1, MAP3K11, RHEB, RAPGEF1, RPS6KA5, INPPL1, MAPK4, PRKCZ, SHC1, PIK3R1, IRS4, PIK3CA,
RPS6KA3, RAC1, CYTH3, MAP3K13, PFKL, RAF1, MAP3K7, PTPN11, GRB14, STXBP3, MAP4K5, MAPK7, FLOT2, SOCS1, ARHGAP33, PIK3CB, ENPP1, EGR1, FOS, PIK3C3, SLC2A1, PRKCH, MAP2K6, FLOT1, SNAP25,
PIK3CD, JUN, SOS2, PRKCA, MAP3K3, MAP3K12, MYO1C, STXBP1, STXBP4, MAPK1, SNAP23, MAPK6, MAP3K5, MAPK3, PFKM, IRS2, MAPK13, RAC2, SGK2, MAP4K1, MAP3K1, SOCS3, TSC2, GSK3B, MAP4K4,
CAP1, PIK3C2G, GRB2, CBLB, MAPK9, MAPK10, MAPK12, MAP3K2, STX4, IRS1, PRKAA1, SGK3, AKT1, MAP3K14, PRKAA2, RPS6KA1, MAP2K7, VAMP2, XBP1, SLC2A4, TSC1, ELK1, TRIB3, FOXO3, MTOR,
IKBKB, GYS1, PIK3R2, PRKCB, MAPK8, EHD2, AKT2, PIK3CG, RPS6KA4, GYG1
